# mitochondrial [2Fe-2S] assembly complex

Organism: Canis lupus familiaris
Source: Gene Ontology annotations
Aspect: cellular component
Evidence codes: IEA electronic annotation

A protein complex capable of forming 2Fe-2S clusters in mitochondria. In humans it consists of ISCU, NFS1, LYRM4, NDUFAB1 and FXN.

Genes annotated directly (3):
- ISCU (iron-sulfur cluster assembly enzyme): part of, IEA
- LYRM4 (LYR motif containing 4): part of, IEA
- NFS1 (NFS1 cysteine desulfurase): part of, IEA

Identifier: GO:0099128
Synonyms: mitochondrial ISCU complex
Parent terms: is a mitochondrial protein-containing complex; is a L-cysteine desulfurase complex; is a iron-sulfur cluster assembly complex
